protein-cysteine S-palmitoyltransferase activity
Xenopus tropicalis, Gene Ontology annotations

Catalysis of the transfer of a palmitoyl (systematic name, hexadecanoyl) group to a sulfur atom on the cysteine of a protein molecule, in the reaction hexadecanoyl-CoA + L-cysteinyl-[protein] = CoA + S-hexadecanoyl-L-cysteinyl-[protein].

Identifier: GO:0019706
Parent terms: is a palmitoyltransferase activity; is a protein-cysteine S-acyltransferase activity
Aspect: molecular function
Evidence codes: IBA biological aspect of ancestor; IEA electronic annotation

Genes annotated directly (1):
- LOC116412032: enables, IBA

Genes annotated directly: enables, IEA; IBA (16):
zdhhc21 zdhhc2 zdhhc9 zdhhc17 zdhhc20 zdhhc15 zdhhc14 zdhhc12 zdhhc24 zdhhc23 zdhhc7 zdhhc1 zdhhc13 zdhhc4 dnz1 zdhhc3

Genes annotated directly: enables, IEA (7):
- LOC100498452 (probable protein S-acyltransferase 23)
- zdhhc8 (zinc finger DHHC-type containing 8)
- zdhhc5 (zinc finger, DHHC-type containing 5)
- zdhhc6 (zinc finger DHHC-type containing 6)
- zdhhc16 (zinc finger, DHHC-type containing 16)
- zdhhc22 (zinc finger DHHC-type containing 22)
- zdhhc15bl (zDHHC palmitoyltransferase 15b like)
